# HIRA (histone cell cycle regulator) (part 2 of 6)

Organism: Homo sapiens
Source: GTRD 20.06
Method: at least one ChIP-seq meta-cluster of the factor in the promoter, -1000 to +100 bp from the transcription start site

Bound genes, continued:
CCNG1, CCNG2, CCNH, CCNI, CCNI2, CCNJ, CCNJL, CCNK, CCNL1, CCNL2, CCNO, CCNO-DT, CCNT1, CCNT2, CCNY, CCNYL1, CCP110, CCPG1, CCR10, CCR5AS, CCRL2, CCS, CCSAP, CCSER1, CCSER2,
CCT2, CCT3, CCT4, CCT5, CCT6A, CCT6B, CCT6P1, CCT6P3, CCT7, CCT8, CCZ1B, CD109, CD151, CD160, CD164, CD164L2, CD200, CD22, CD24, CD27-AS1, CD276, CD2AP, CD2BP2, CD320, CD37,
CD44, CD44-DT, CD46, CD47, CD55, CD59, CD63, CD63-AS1, CD68, CD69, CD81, CD81-AS1, CD82, CD9, CD99, CD99L2, CD99P1, CDA, CDAN1, CDC123, CDC14A, CDC14B, CDC16, CDC20, CDC20-DT,
CDC23, CDC25A, CDC25B, CDC25C, CDC26, CDC27, CDC34, CDC37, CDC37L1, CDC37L1-DT, CDC40, CDC42, CDC42BPA, CDC42BPB, CDC42BPG, CDC42EP1, CDC42EP2, CDC42EP3, CDC42EP4, CDC42SE1, CDC42SE2, CDC45, CDC50A, CDC5L, CDC6,
CDC7, CDC73, CDCA2, CDCA3, CDCA4, CDCA5, CDCA7L, CDCA8, CDCP1, CDH10, CDH11, CDH20, CDH23, CDH24, CDH4-AS2, CDH7, CDH8, CDHR5, CDIN1, CDIP1, CDIPT, CDIPTOSP, CDK1, CDK10, CDK11A,
CDK11B, CDK12, CDK13, CDK14, CDK15, CDK16, CDK17, CDK18, CDK19, CDK20, CDK2AP1, CDK2AP2, CDK4, CDK5, CDK5RAP1, CDK5RAP2, CDK5RAP3, CDK5RAP3P1, CDK6, CDK6-AS1, CDK7, CDK8, CDK9, CDKAL1, CDKL1,
CDKL2, CDKL3, CDKN1A, CDKN1B, CDKN1C, CDKN2A, CDKN2AIP, CDKN2B, CDKN2B-AS1, CDKN2C, CDNF, CDON, CDR2, CDR2-DT, CDRT4, CDS1, CDV3, CDX2, CDYL, CDYL-AS1, CDYL2, CEACAM16-AS1, CEACAM19, CEACAM20, CEBPB-AS1,
CEBPG, CEBPZ, CECR2, CELF1, CELF2, CELF4, CELF6, CELSR3, CEMIP, CEMIP2, CEMP1, CENATAC, CEND1, CENPA, CENPBD1P, CENPC, CENPE, CENPH, CENPK, CENPL, CENPN, CENPO, CENPP, CENPQ, CENPS,
CENPS-CORT, CENPT, CENPU, CENPX, CEP104, CEP112, CEP126, CEP128, CEP131, CEP135, CEP162, CEP170, CEP19, CEP250, CEP290, CEP350, CEP41, CEP43, CEP44, CEP55, CEP57, CEP57L1, CEP63, CEP68, CEP70,
CEP76, CEP78, CEP83, CEP83-DT, CEP85L, CEP95, CEPT1, CERCAM, CERK, CERKL, CEROX1, CERS1, CERS2, CERS4, CERS5, CERS6, CERT1, CES2, CETN3-AS1, CFAP119, CFAP161, CFAP184, CFAP20, CFAP206, CFAP20DC,
CFAP210, CFAP251, CFAP276, CFAP298, CFAP298-TCP10L, CFAP36, CFAP410, CFAP418, CFAP418-AS1, CFAP47, CFAP53, CFAP57, CFAP61, CFAP68, CFAP70, CFAP91, CFAP96, CFAP97, CFAP97D2, CFB, CFDP1, CFL1, CFL1P1, CFL2, CFLAR,
CFLAR-AS1, CFTR-AS2, CGAS, CGB7, CGGBP1, CGNL1, CGREF1, CGRRF1, CH25H, CHAC1, CHAD, CHAF1A, CHAF1B, CHCHD1, CHCHD10, CHCHD2, CHCHD3, CHCHD4, CHCHD5, CHCHD7, CHD1, CHD2, CHD3, CHD4, CHD5,
CHD6, CHD7, CHD8, CHD9, CHDH, CHEK1, CHEK2, CHEK2P2, CHERP, CHFR, CHGA, CHGB, CHIC1, CHIC2, CHID1, CHILL1, CHKA, CHKB, CHKB-CPT1B, CHKB-DT, CHL1, CHLSN, CHM, CHML, CHMP1A,
CHMP1B, CHMP1B2P, CHMP2A, CHMP2B, CHMP3, CHMP4A, CHMP5, CHMP7, CHN1, CHODL, CHP1, CHPF, CHPT1, CHRAC1, CHRDL2, CHRM2, CHRM3, CHRNA1, CHRNA10, CHRNA6, CHRNB2, CHROMR, CHST12, CHST14, CHST8,
CHST9, CHSY1, CHSY3, CHTF18, CHTF8, CHUK, CIAO1, CIAO2B, CIAO3, CIAPIN1, CIART, CIB2, CIB4, CIBAR1, CIBAR1-DT, CIC, CIDEB, CIDECP1, CIITA, CILK1, CILP2, CIMAP1B, CIMIP2B, CIMIP6, CINP,
CIP2A, CIPC, CIRBP, CIRBP-AS1, CIRSR, CISD1, CISD2, CISD3, CIT, CITED1, CITED2, CIZ1, CKAP2, CKAP2-DT, CKAP2L, CKAP5, CKB, CKLF, CKLF-CMTM1, CKMT2-AS1, CKS1B, CKS2, CLASP1, CLASP2, CLASRP,
CLCC1, CLCF1, CLCN2, CLCN3, CLCN6, CLCN7, CLDN10, CLDN11, CLDN12, CLDN14-AS1, CLDN16, CLDN23, CLDN6, CLDN7, CLDND1, CLDND2, CLEC11A, CLEC14A, CLEC16A, CLEC18B, CLEC2B, CLEC4OP, CLGN, CLHC1, CLIC1,
CLIC3, CLIC4, CLIP1, CLIP2, CLIP3, CLIP4, CLK1, CLK2, CLK3, CLMAT3, CLMP, CLN3, CLN5, CLN6, CLN8, CLNS1A, CLOCK, CLP1, CLPB, CLPP, CLPSL1, CLPTM1, CLPTM1L, CLPX, CLSPN,
CLSTN1, CLSTN2, CLSTN3, CLTA, CLTB, CLTC, CLTCL1, CLU, CLUH, CLUHP3, CLUL1, CLVS2, CLYBL, CMBL, CMC2, CMC4, CMIP, CMPK1, CMPK2, CMTM3, CMTM6, CMTR1, CMTR2, CMYA5, CNBD2,
CNBP, CNDP2, CNEP1R1, CNGA4, CNIH1, CNIH2, CNIH3, CNIH4, CNKSR2, CNKSR3, CNMD, CNN2, CNN3, CNNM2, CNNM3, CNOT1, CNOT11, CNOT12, CNOT2, CNOT3, CNOT4, CNOT6, CNOT6L, CNOT7, CNOT8,
CNOT9, CNP, CNPPD1, CNPY2, CNPY4, CNR1, CNRIP1, CNST, CNTD1, CNTFR, CNTN4, CNTNAP1, CNTNAP2, CNTNAP3B, CNTNAP5, CNTRL, CNTROB, COA1, COA3, COA4, COA6, COA6-AS1, COA7, COA8, COASY,
COBLL1, COCH, COG1, COG2, COG3, COG4, COG5, COG6, COG7, COG8, COIL, COL11A2, COL12A1, COL13A1, COL14A1, COL15A1, COL16A1, COL18A1, COL1A1, COL1A2, COL20A1, COL21A1, COL24A1, COL25A1, COL25A1-DT,
COL27A1, COL2A1, COL3A1, COL4A1, COL4A2, COL4A2-AS2, COL4A5, COL4A6, COL5A1, COL5A2, COL6A1, COL6A2, COL6A3, COL6A4P1, COL7A1, COL8A1, COL9A2, COL9A3, COLEC11, COLGALT1, COLGALT2, COMMD1, COMMD2, COMMD3, COMMD3-BMI1,
COMMD5, COMMD6, COMMD8, COMT, COMTD1, COP1, COPA, COPB1, COPB2, COPB2-DT, COPE, COPG1, COPG2, COPS2, COPS4, COPS5, COPS6, COPS7B, COPS8, COPS8-DT, COPS9, COPZ1, COPZ2, COQ10A, COQ10B,
COQ2, COQ3, COQ4, COQ5, COQ6, COQ7, COQ7-DT, COQ8A, COQ8B, COQ9, CORIN, CORO1A, CORO1B, CORO1C, CORO2A, CORO2B, CORO6, CORO7, CORO7-PAM16, COTL1, COX10, COX10-DT, COX11, COX14, COX15,
COX16, COX17, COX18, COX19, COX20, COX4I1, COX5A, COX5B, COX6A1, COX6B2, COX6C, COX6CP5, COX7A1, COX7A2, COX7A2L, COX7C, COXFA4, COXFA4L2, CP, CPA4, CPA5, CPAMD8, CPAP, CPB2-AS1, CPD,
CPEB1, CPEB1-AS1, CPEB2, CPEB2-DT, CPEB3, CPEB4, CPED1, CPLANE1, CPLANE2, CPLX1, CPLX2, CPM, CPN2, CPNE1, CPNE3, CPNE5, CPNE7, CPNE8, CPOX, CPPED1, CPQ, CPSF1, CPSF2, CPSF3, CPSF4,
CPSF6, CPSF7, CPT1A, CPT1B, CPT1C, CPT2, CPTP, CPZ, CR392039.4, CR559946.2, CR848007.1, CRABP2, CRACDL, CRACR2B, CRADD, CRAMP1, CRAT, CRB3, CRBN, CREB1, CREB3, CREB3L1, CREB3L2, CREB3L2-AS1, CREB3L4,
CREB5, CREBBP, CREBL2, CREBRF, CREBZF, CREG2, CRELD1, CRELD2, CREM, CRHR1, CRIM1, CRIM1-DT, CRIP2, CRIPT, CRIPTO, CRISP2, CRISPLD1, CRISPLD2, CRK, CRKL, CRLF1, CRLF3, CRLS1, CRMP1, CROCC,
CROCCP2, CROCCP3, CROT, CRTAC1, CRTC1, CRTC2, CRTC3, CRTC3-AS1, CRY1, CRY2, CRYAB, CRYBA2, CRYBB2P1, CRYBG1, CRYBG2, CRYL1, CRYM, CRYZ, CRYZL1, CS, CSAD, CSE1L-DT, CSF1R, CSF2RA, CSF2RB,
CSGALNACT1, CSGALNACT1-AS1, CSGALNACT2, CSGALNACT2-DT, CSK, CSKMT, CSNK1A1, CSNK1D, CSNK1E, CSNK1G1, CSNK1G2, CSNK1G3, CSNK2B, CSPG5, CSPP1, CSRNP1, CSRNP2, CSRP1, CSRP1-AS1, CSRP2, CST3, CSTB, CSTBP1, CSTF2T, CSTF3,
CSTF3-DT, CT62, CT66, CT70, CT75, CT83, CTAGE1, CTBP1, CTBP1-AS, CTBP1-DT, CTBP2, CTBS, CTC1, CTCF, CTDNEP1, CTDP1, CTDP1-DT, CTDSP1, CTDSP2, CTDSPL, CTDSPL2, CTF1, CTF2P, CTH, CTHRC1,
CTIF, CTNNA1, CTNNA1-AS1, CTNNA2, CTNNAL1, CTNNB1, CTNND1, CTNND2, CTNS, CTPS1, CTR9, CTRB2, CTRL, CTSA, CTSB, CTSC, CTSD, CTSH, CTSK, CTSO, CTSS, CTSV, CTSW, CTSZ, CTTN,
CTTNBP2, CTTNBP2NL, CTU1, CTU2, CTXN1, CU104787.1, CUEDC1, CUL1, CUL2, CUL3, CUL4A, CUL4B, CUL7, CUL9, CUTA, CUTALP, CUTC, CUX1, CUX2, CUZD1, CWC25, CWC27, CWF19L1, CWH43, CXADR,
CXCL2, CXCL3, CXCL6, CXCR4, CXorf38, CXorf58, CXXC1, CXXC5, CYB561, CYB561A3, CYB561D1, CYB561D2, CYB5A, CYB5B, CYB5D1, CYB5D2, CYB5R1, CYB5R2, CYB5R3, CYB5R4, CYBA, CYBC1, CYBRD1, CYC1, CYCS,
CYFIP1, CYGB, CYLD, CYP1B1, CYP1B1-AS1, CYP20A1, CYP24A1, CYP26A1, CYP26B1, CYP26C1, CYP27A1, CYP27B1, CYP2AB1P, CYP2D6, CYP2D8P, CYP2E1, CYP2R1, CYP2S1, CYP2T1P, CYP2U1, CYP2U1-AS1, CYP4V2, CYP51A1, CYP51A1-AS1, CYREN,
CYRIB, CYSTM1, CYTH1, CYTH2, CYTH3, CYTH4, CYTOR, CYYR1-AS1, CZIB, CZIB-DT, D2HGDH, DAAM1, DAB2, DAB2IP, DACH1, DACH2, DACT1, DACT3-AS1, DAD1, DAG1, DAGLB, DALRD3, DANCR, DAP, DAP-DT,
DAP3, DAPK2, DAPK3, DAPP1, DARS1, DARS1-AS1, DARS2, DAXX, DAZAP1, DAZAP2, DAZL, DBF4, DBI, DBIL5P, DBN1, DBNL, DBP, DBR1, DBT, DBX1, DCAF10, DCAF11, DCAF12, DCAF12L2, DCAF13,
DCAF15, DCAF16, DCAF17, DCAF4, DCAF5, DCAF6, DCAF7, DCAF8, DCAF8-DT, DCAKD, DCBLD1, DCBLD2, DCC, DCDC2, DCDC2B, DCK, DCLK2, DCLK3, DCLRE1A, DCLRE1B, DCLRE1C, DCN, DCP1A, DCP1B, DCP2,
DCPH1, DCPS, DCTD, DCTN1, DCTN3, DCTN4, DCTN5, DCTN6, DCTN6-DT, DCTPP1, DCUN1D1, DCUN1D2, DCUN1D3, DCUN1D4, DCUN1D5, DCXR, DCXR-DT, DDA1, DDAH1, DDAH2, DDB1, DDB2, DDHD1, DDHD1-DT, DDHD2,
DDI2, DDIAS, DDIT3, DDIT4, DDIT4-AS1, DDIT4L, DDN, DDOST, DDR1, DDR2, DDRGK1, DDX1, DDX10, DDX11, DDX11-AS1, DDX11L17, DDX11L5, DDX17, DDX18, DDX19A, DDX19A-DT, DDX19B, DDX21, DDX23, DDX25,
DDX31, DDX39A, DDX39B, DDX39B-AS1, DDX3X, DDX41, DDX42, DDX43P3, DDX46, DDX47, DDX49, DDX5, DDX50, DDX51, DDX52, DDX54, DDX55, DDX56, DDX59, DDX6, DDX60L, DEAF1, DECR1, DECR2, DEDD,
DEDD2, DEF6, DEGS2, DEK, DELE1, DEMA1, DENND10, DENND1B, DENND2A, DENND2B, DENND2C, DENND2D, DENND3, DENND3-AS1, DENND4A, DENND4B, DENND4C, DENND5A, DENND5B, DENND5B-AS1, DENND6A, DENND6A-DT, DENND6B, DENR, DEPDC5,
DEPDC7, DEPP1, DERL1, DERL2, DERL3, DES, DESI1, DESI2, DET1, DFFA, DFFB, DGAT1, DGCR6L, DGCR8, DGKA, DGKD, DGKE, DGKG, DGKH, DGKI, DGKQ, DGKZ, DGLUCY, DGUOK-AS1, DHCR24,
DHCR7, DHCR7-DT, DHDDS, DHDH, DHFR, DHFR2, DHH-AS1, DHPS, DHRS1, DHRS11, DHRS12, DHRS13, DHRS3, DHRS4-AS1, DHRS4L1, DHRS4L2, DHRS7, DHRS7B, DHTKD1, DHX15, DHX29, DHX30, DHX32, DHX35, DHX36,
DHX38, DHX40, DHX58, DHX8, DHX9, DIABLO, DIAPH1, DIAPH2, DIAPH3, DIDO1, DIO2, DIO2-AS1, DIO3OS, DIP2A, DIP2C, DIPK1A, DIPK1B, DIPK2A, DIRAS2, DIRAS3, DIRC3, DIS3, DIS3L, DIS3L-AS1, DIS3L2,
DISC1, DISP1, DIXDC1, DKC1, DKFZP434A062, DKK1, DKK3, DKKL1, DLAT, DLC1, DLD, DLEU2, DLG1, DLG2, DLG4, DLGAP1, DLGAP1-AS6, DLGAP2, DLGAP4, DLGAP4-AS1, DLK2, DLL1, DLL4, DLST, DLX1,
DLX2, DLX2-DT, DLX4, DMAC2, DMAC2L, DMAP1, DMC1, DMGDH, DMPK, DMRT1, DMRT2, DMRT3, DMRTB1, DMTF1, DMTF1-AS1, DMWD, DMXL1, DMXL2, DNA2, DNAAF10, DNAAF19, DNAAF4, DNAAF4-CCPG1, DNAAF5, DNAAF8,
DNAAF9, DNAH10, DNAH11, DNAH14, DNAH17, DNAH3, DNAH5, DNAH8, DNAH9, DNAI1, DNAI4, DNAI7, DNAJA2, DNAJA2-DT, DNAJA3, DNAJA4, DNAJB1, DNAJB11, DNAJB12, DNAJB14, DNAJB2, DNAJB4, DNAJB5, DNAJB5-DT, DNAJB6,
DNAJB8, DNAJB9, DNAJC10, DNAJC11, DNAJC13, DNAJC14, DNAJC16, DNAJC17, DNAJC18, DNAJC19, DNAJC2, DNAJC25, DNAJC25-GNG10, DNAJC27, DNAJC27-AS1, DNAJC28, DNAJC3, DNAJC3-DT, DNAJC30, DNAJC4, DNAJC5, DNAJC6, DNAJC7, DNAJC9, DNAJC9-AS1,
DNAL1, DNASE1, DNASE1L1, DNASE1L2, DNHD1, DNLZ, DNM1, DNM1L, DNM2, DNM3, DNMBP-AS1, DNMT1, DNMT3A, DNPH1, DNTTIP1, DNTTIP2, DOC2A, DOC2B, DOCK10, DOCK11, DOCK3, DOCK4, DOCK6, DOCK7, DOCK7-DT,
DOCK9, DOHH, DOK1, DOK3, DOK6, DOK7, DOLK, DONSON, DOP1B, DORIP1, DOT1L, DPAGT1, DPCD, DPEP1, DPF1, DPF2, DPF3, DPH1, DPH2, DPH3, DPH3P2, DPH5, DPH5-DT, DPH6, DPH6-DT,
DPH7, DPM1, DPM2, DPP10, DPP10-AS1, DPP3, DPP4, DPP6, DPP7, DPP8, DPP9, DPY19L2, DPY19L2P2, DPY19L2P3, DPY19L3, DPY19L3-DT, DPY19L4, DPY30, DPYD, DPYSL2, DPYSL3, DPYSL5, DR1, DRAM1, DRAM2,
DRAP1, DRC1, DRC10, DRC11, DRC12, DRC4, DRC5, DRC8, DRC9, DRD2, DRG1, DRG2, DROSHA, DSCC1, DSCR9, DSE, DSEL-AS1, DSG2, DSN1, DSP, DSP-AS1, DST, DSTN, DSTNP2, DTD1,
DTL, DTNA, DTNA-AS1, DTNB, DTWD1, DTWD2, DTX3L, DTX4, DTYMK, DUBR, DUOX2, DUOXA2, DUS1L, DUS2, DUS3L, DUS4L, DUSP1, DUSP10, DUSP11, DUSP14, DUSP15, DUSP16, DUSP18, DUSP19, DUSP22,
DUSP23, DUSP28, DUSP3, DUSP4, DUSP5, DUSP6, DUSP7, DUT, DUT-AS1, DUX4, DUX4L17, DUX4L18, DUX4L26, DUXAP11, DVL1, DVL2, DVL3, DXO, DYDC1, DYDC2, DYNC1H1, DYNC1I2, DYNC1LI1, DYNC1LI2, DYNC1LI2-DT,
DYNC2I1, DYNC2I2, DYNC2LI1, DYNLL1, DYNLL2-DT, DYNLRB1, DYNLRB2, DYNLT1, DYNLT2, DYNLT2B, DYNLT4, DYNLT5, DYRK1A, DYRK1B, DYRK2, DYRK3, DYRK4, DYSF, DZANK1, DZIP1, DZIP1L, DZIP3, E2F3, E2F4, E2F5,
E2F6, E4F1, EAF1, EAF2, EAPP, EARS2, EBAG9, EBF2, EBF4, EBLN3P, EBNA1BP2, EBP, EBPL, ECD, ECE1, ECE2, ECEL1, ECEL1P2, ECH1, ECHDC1, ECHDC2, ECHDC3, ECI1, ECI1-AS1, ECI2,
ECI2-DT, ECM1, ECPAS, ECT2, EDC4, EDEM1, EDEM2, EDEM3, EDIL3, EDIL3-DT, EDN2, EDNRA, EDNRB, EDRF1, EDRF1-DT, EEA1, EED, EEF1A1, EEF1A1P23, EEF1AKMT1, EEF1AKMT2, EEF1AKMT3, EEF1D, EEF1E1, EEF1G,
EEF2, EEF2K, EEFSEC, EEIG1, EEIG2, EEPD1, EFCAB11, EFCAB13, EFCAB5, EFCAB7, EFCC1, EFEMP1, EFEMP2, EFHB, EFHC1, EFHD1, EFHD2, EFL1, EFNA3, EFNA4, EFNA4-EFNA3, EFNA5, EFNB2, EFR3A, EFS,
EFTUD2, EGFL8, EGFR, EGLN1, EGLN2, EGLN3, EGR1, EHBP1, EHBP1-AS1, EHBP1L1, EHD1, EHD2, EHD4, EHD4-AS1, EHHADH, EHMT1, EHMT2, EI24, EID1, EID2B, EID3, EIF1, EIF1AD, EIF1B, EIF2A,
EIF2AK1, EIF2AK2, EIF2AK3, EIF2AK3-DT, EIF2AK4, EIF2B1, EIF2B3, EIF2B4, EIF2B5, EIF2D, EIF2S1, EIF2S3, EIF3A, EIF3B, EIF3D, EIF3E, EIF3G, EIF3H, EIF3I, EIF3J, EIF3J-DT, EIF3K, EIF3KP1, EIF3M, EIF4A1,
EIF4A2, EIF4B, EIF4E, EIF4E1B, EIF4E2, EIF4E3, EIF4EBP1, EIF4EBP2, EIF4EBP3, EIF4ENIF1, EIF4G1, EIF4G2, EIF4G3, EIF4H, EIF5, EIF5A, EIF5A2, EIPR1, ELAC2, ELANE, ELAPOR1, ELAVL1, ELAVL2, ELAVL3, ELF1,
ELF2, ELF4, ELFN2, ELK1, ELK3, ELK4, ELL, ELL2, ELL3, ELMO1, ELMO2, ELMO3, ELMOD1, ELMOD2, ELOA, ELOA-AS1, ELOA3D, ELOB, ELOBP2, ELOC, ELOVL1, ELOVL2, ELOVL2-AS1, ELOVL5, ELOVL6,
ELP1, ELP2, ELP3, ELP4, ELP5, EMC1, EMC1-AS1, EMC10, EMC3, EMC4, EMC6, EMC8, EMC9, EMD, EME1, EME2, EMG1, EMG1-1, EMILIN1, EML1, EML2, EML2-AS1, EML3, EML4, EML5,
EML6, EMP1, EMP3, EMSY, EMSY-DT, EMX1, EMX2, EN1, EN2, ENAH, ENC1, ENDOV, ENKUR, ENO1, ENO1-AS1, ENO2, ENO3, ENO4, ENOPH1, ENOSF1, ENOX2, ENPP2, ENPP3, ENSA, ENSAP1,
ENSG00000004866, ENSG00000063587, ENSG00000064489, ENSG00000100101, ENSG00000103472, ENSG00000105889, ENSG00000111671, ENSG00000111780, ENSG00000112541, ENSG00000115239, ENSG00000116957, ENSG00000119812, ENSG00000120709, ENSG00000124224, ENSG00000124593, ENSG00000133808, ENSG00000133961, ENSG00000137843, ENSG00000139323, ENSG00000140650, ENSG00000141858, ENSG00000141979, ENSG00000144455, ENSG00000144785, ENSG00000145075,
ENSG00000145391, ENSG00000145979, ENSG00000148362, ENSG00000151067, ENSG00000151327, ENSG00000152926, ENSG00000154874, ENSG00000156273, ENSG00000157306, ENSG00000158169, ENSG00000158747, ENSG00000159216, ENSG00000163156, ENSG00000163602, ENSG00000164053, ENSG00000165121, ENSG00000166272, ENSG00000166848, ENSG00000167774, ENSG00000167807, ENSG00000168852, ENSG00000169084, ENSG00000169093, ENSG00000170919, ENSG00000171570,
ENSG00000171714, ENSG00000174678, ENSG00000174840, ENSG00000175170, ENSG00000176124, ENSG00000176222, ENSG00000176700, ENSG00000176912, ENSG00000176933, ENSG00000176998, ENSG00000177337, ENSG00000177418, ENSG00000177738, ENSG00000177822, ENSG00000178636, ENSG00000178882, ENSG00000179277, ENSG00000180015, ENSG00000180071, ENSG00000180385, ENSG00000180581, ENSG00000180867, ENSG00000181097, ENSG00000181135, ENSG00000181222,
ENSG00000182109, ENSG00000182257, ENSG00000182621, ENSG00000183308, ENSG00000184220, ENSG00000184414, ENSG00000184523, ENSG00000185607, ENSG00000186184, ENSG00000186301, ENSG00000186369, ENSG00000186448, ENSG00000186493, ENSG00000186854, ENSG00000186940, ENSG00000187172, ENSG00000188002, ENSG00000188185, ENSG00000188223, ENSG00000188365, ENSG00000196096, ENSG00000196295, ENSG00000196605, ENSG00000196741, ENSG00000196826,
ENSG00000197182, ENSG00000197376, ENSG00000197536, ENSG00000197692, ENSG00000197912, ENSG00000198106, ENSG00000198211, ENSG00000198526, ENSG00000198948, ENSG00000199730, ENSG00000200084, ENSG00000203321, ENSG00000203441, ENSG00000203497, ENSG00000203546, ENSG00000203706, ENSG00000203761, ENSG00000203804, ENSG00000204053, ENSG00000204055, ENSG00000204121, ENSG00000204365, ENSG00000204685, ENSG00000204709, ENSG00000204860,
ENSG00000205361, ENSG00000205534, ENSG00000205622, ENSG00000205716, ENSG00000205794, ENSG00000205971, ENSG00000206120, ENSG00000206417, ENSG00000206828, ENSG00000212127, ENSG00000212978, ENSG00000213003, ENSG00000213069, ENSG00000213160, ENSG00000213204, ENSG00000213409, ENSG00000213438, ENSG00000213449, ENSG00000213478, ENSG00000213612, ENSG00000213786, ENSG00000213904, ENSG00000214077, ENSG00000214145, ENSG00000214189,
ENSG00000214289, ENSG00000214330, ENSG00000214347, ENSG00000214439, ENSG00000214559, ENSG00000214646, ENSG00000214796, ENSG00000214900, ENSG00000215023, ENSG00000215154, ENSG00000215156, ENSG00000215158, ENSG00000215440, ENSG00000215452, ENSG00000215464, ENSG00000215785, ENSG00000215838, ENSG00000215878, ENSG00000216331, ENSG00000216352, ENSG00000216378, ENSG00000216621, ENSG00000216723, ENSG00000216775, ENSG00000216813,
ENSG00000217801, ENSG00000217862, ENSG00000218180, ENSG00000218198, ENSG00000218226, ENSG00000218537, ENSG00000218672, ENSG00000218749, ENSG00000219491, ENSG00000219891, ENSG00000219926, ENSG00000219992, ENSG00000220848, ENSG00000221514, ENSG00000221990, ENSG00000223349, ENSG00000223377, ENSG00000223403, ENSG00000223473, ENSG00000223478, ENSG00000223485, ENSG00000223495, ENSG00000223509, ENSG00000223635, ENSG00000223646,
ENSG00000223653, ENSG00000223725, ENSG00000223734, ENSG00000223745, ENSG00000223749, ENSG00000223768, ENSG00000223782, ENSG00000223791, ENSG00000223797, ENSG00000223799, ENSG00000223935, ENSG00000224043, ENSG00000224063, ENSG00000224066, ENSG00000224078, ENSG00000224086, ENSG00000224093, ENSG00000224128, ENSG00000224157, ENSG00000224311, ENSG00000224318, ENSG00000224358, ENSG00000224361, ENSG00000224418, ENSG00000224441,
ENSG00000224447, ENSG00000224467, ENSG00000224556, ENSG00000224579, ENSG00000224614, ENSG00000224713, ENSG00000224727, ENSG00000224888, ENSG00000224988, ENSG00000225039, ENSG00000225098, ENSG00000225138, ENSG00000225205, ENSG00000225216, ENSG00000225259, ENSG00000225264, ENSG00000225282, ENSG00000225293, ENSG00000225302, ENSG00000225386, ENSG00000225398, ENSG00000225401, ENSG00000225407, ENSG00000225510, ENSG00000225511,
ENSG00000225530, ENSG00000225585, ENSG00000225603, ENSG00000225675, ENSG00000225710, ENSG00000225727, ENSG00000225850, ENSG00000225857, ENSG00000225870, ENSG00000225905, ENSG00000225914, ENSG00000225938, ENSG00000225964, ENSG00000225969, ENSG00000225975, ENSG00000225978, ENSG00000225979, ENSG00000225981, ENSG00000226036, ENSG00000226200, ENSG00000226314, ENSG00000226386, ENSG00000226411, ENSG00000226419, ENSG00000226425,
ENSG00000226466, ENSG00000226510, ENSG00000226515, ENSG00000226549, ENSG00000226570, ENSG00000226604, ENSG00000226644, ENSG00000226747, ENSG00000226803, ENSG00000226819, ENSG00000226853, ENSG00000226864, ENSG00000226944, ENSG00000226976, ENSG00000227001, ENSG00000227014, ENSG00000227028, ENSG00000227036, ENSG00000227195, ENSG00000227227, ENSG00000227313, ENSG00000227376, ENSG00000227383, ENSG00000227398, ENSG00000227492,
ENSG00000227513, ENSG00000227540, ENSG00000227634, ENSG00000227671, ENSG00000227702, ENSG00000227766, ENSG00000227775, ENSG00000227799, ENSG00000227803, ENSG00000227946, ENSG00000227959, ENSG00000228015, ENSG00000228043, ENSG00000228065, ENSG00000228144, ENSG00000228146, ENSG00000228175, ENSG00000228236, ENSG00000228242, ENSG00000228265, ENSG00000228274, ENSG00000228318, ENSG00000228322, ENSG00000228323, ENSG00000228327,
ENSG00000228350, ENSG00000228393, ENSG00000228404, ENSG00000228432, ENSG00000228459, ENSG00000228485, ENSG00000228506, ENSG00000228624, ENSG00000228702, ENSG00000228703, ENSG00000228737, ENSG00000228782, ENSG00000228791, ENSG00000228801, ENSG00000228816, ENSG00000228827, ENSG00000228829, ENSG00000228835, ENSG00000228839, ENSG00000228903, ENSG00000228956, ENSG00000229016, ENSG00000229032, ENSG00000229048, ENSG00000229068,
ENSG00000229207, ENSG00000229266, ENSG00000229299, ENSG00000229388, ENSG00000229462, ENSG00000229539, ENSG00000229582, ENSG00000229585, ENSG00000229647, ENSG00000229666, ENSG00000229694, ENSG00000229703, ENSG00000229766, ENSG00000229862, ENSG00000229921, ENSG00000229931, ENSG00000229947, ENSG00000229989, ENSG00000230021, ENSG00000230026, ENSG00000230080, ENSG00000230091, ENSG00000230092, ENSG00000230124, ENSG00000230185,
ENSG00000230191, ENSG00000230309, ENSG00000230310, ENSG00000230337, ENSG00000230365, ENSG00000230373, ENSG00000230438, ENSG00000230500, ENSG00000230521, ENSG00000230530, ENSG00000230555, ENSG00000230571, ENSG00000230595, ENSG00000230630, ENSG00000230641, ENSG00000230658, ENSG00000230695, ENSG00000230756, ENSG00000230832, ENSG00000230882, ENSG00000230899, ENSG00000230918, ENSG00000230929, ENSG00000230955, ENSG00000230997,
ENSG00000231154, ENSG00000231160, ENSG00000231188, ENSG00000231292, ENSG00000231294, ENSG00000231304, ENSG00000231441, ENSG00000231566, ENSG00000231585, ENSG00000231588, ENSG00000231711, ENSG00000231715, ENSG00000231747, ENSG00000231770, ENSG00000231793, ENSG00000231808, ENSG00000231856, ENSG00000231881, ENSG00000231909, ENSG00000231920, ENSG00000232046, ENSG00000232065, ENSG00000232098, ENSG00000232104, ENSG00000232117,
ENSG00000232167, ENSG00000232202, ENSG00000232220, ENSG00000232298, ENSG00000232352, ENSG00000232380, ENSG00000232412, ENSG00000232455, ENSG00000232480, ENSG00000232595, ENSG00000232687, ENSG00000232742, ENSG00000232794, ENSG00000232807, ENSG00000232848, ENSG00000232912, ENSG00000232983, ENSG00000233008, ENSG00000233028, ENSG00000233058, ENSG00000233081, ENSG00000233108, ENSG00000233117, ENSG00000233170, ENSG00000233203,
ENSG00000233246, ENSG00000233275, ENSG00000233328, ENSG00000233333, ENSG00000233396, ENSG00000233410, ENSG00000233437, ENSG00000233456, ENSG00000233491, ENSG00000233547, ENSG00000233557, ENSG00000233639, ENSG00000233672, ENSG00000233695, ENSG00000233766, ENSG00000233792, ENSG00000233806, ENSG00000233825, ENSG00000233827, ENSG00000233850, ENSG00000233858, ENSG00000233937, ENSG00000233966, ENSG00000233975, ENSG00000234041,
ENSG00000234042, ENSG00000234076, ENSG00000234233, ENSG00000234281, ENSG00000234283, ENSG00000234336, ENSG00000234350, ENSG00000234352, ENSG00000234388, ENSG00000234421, ENSG00000234489, ENSG00000234494, ENSG00000234496, ENSG00000234509, ENSG00000234535, ENSG00000234627, ENSG00000234636, ENSG00000234644, ENSG00000234685, ENSG00000234695, ENSG00000234699, ENSG00000234709, ENSG00000234771, ENSG00000234773, ENSG00000234784,
ENSG00000234789, ENSG00000234816, ENSG00000234832, ENSG00000234890, ENSG00000234961, ENSG00000235013, ENSG00000235042, ENSG00000235058, ENSG00000235062, ENSG00000235108, ENSG00000235121, ENSG00000235159, ENSG00000235189, ENSG00000235214, ENSG00000235290, ENSG00000235347, ENSG00000235354, ENSG00000235361, ENSG00000235408, ENSG00000235420, ENSG00000235510, ENSG00000235586, ENSG00000235790, ENSG00000235924, ENSG00000235944,
ENSG00000236017, ENSG00000236021, ENSG00000236107, ENSG00000236153, ENSG00000236156, ENSG00000236200, ENSG00000236255, ENSG00000236269, ENSG00000236318, ENSG00000236333, ENSG00000236352, ENSG00000236355, ENSG00000236514, ENSG00000236519, ENSG00000236527, ENSG00000236540, ENSG00000236591, ENSG00000236617, ENSG00000236658, ENSG00000236677, ENSG00000236710, ENSG00000236750, ENSG00000236816, ENSG00000236834, ENSG00000237021,
ENSG00000237054, ENSG00000237074, ENSG00000237273, ENSG00000237294, ENSG00000237298, ENSG00000237352, ENSG00000237402, ENSG00000237436, ENSG00000237438, ENSG00000237451, ENSG00000237499, ENSG00000237580, ENSG00000237637, ENSG00000237653, ENSG00000237753, ENSG00000237786, ENSG00000237833, ENSG00000237854, ENSG00000237863, ENSG00000237864, ENSG00000237892, ENSG00000237945, ENSG00000237953, ENSG00000237980, ENSG00000238045,
ENSG00000238058, ENSG00000238123, ENSG00000238168, ENSG00000238266, ENSG00000238279, ENSG00000238286, ENSG00000238287, ENSG00000238290, ENSG00000238324, ENSG00000239112, ENSG00000239332, ENSG00000239443, ENSG00000239500, ENSG00000239523, ENSG00000239552, ENSG00000239569, ENSG00000239911, ENSG00000239969, ENSG00000239985, ENSG00000240002, ENSG00000240006, ENSG00000240050, ENSG00000240063, ENSG00000240163, ENSG00000240338,
ENSG00000240350, ENSG00000240477, ENSG00000240652, ENSG00000240790, ENSG00000240875, ENSG00000241456, ENSG00000241532, ENSG00000241738, ENSG00000241907, ENSG00000241990, ENSG00000242034, ENSG00000242073, ENSG00000242147, ENSG00000242242, ENSG00000242759, ENSG00000242915, ENSG00000243024, ENSG00000243243, ENSG00000243479, ENSG00000243501, ENSG00000243686, ENSG00000243766, ENSG00000244036, ENSG00000244167, ENSG00000244286,
ENSG00000244300, ENSG00000244513, ENSG00000244541, ENSG00000244560, ENSG00000244573, ENSG00000244619, ENSG00000244879, ENSG00000245059, ENSG00000245112, ENSG00000245281, ENSG00000245322, ENSG00000245385, ENSG00000245526, ENSG00000245552, ENSG00000245694, ENSG00000245750, ENSG00000245768, ENSG00000245904, ENSG00000245910, ENSG00000245958, ENSG00000246100, ENSG00000246250, ENSG00000246263, ENSG00000246323, ENSG00000246334,
ENSG00000246448, ENSG00000246560, ENSG00000246575, ENSG00000246889, ENSG00000246982, ENSG00000247199, ENSG00000247311, ENSG00000247324, ENSG00000247373, ENSG00000247699, ENSG00000247735, ENSG00000247993, ENSG00000248015, ENSG00000248101, ENSG00000248121, ENSG00000248127, ENSG00000248235, ENSG00000248275, ENSG00000248288, ENSG00000248334, ENSG00000248444, ENSG00000248577, ENSG00000248587, ENSG00000248668, ENSG00000248696,
ENSG00000248807, ENSG00000248861, ENSG00000248925, ENSG00000248993, ENSG00000248996, ENSG00000248999, ENSG00000249069, ENSG00000249079, ENSG00000249085, ENSG00000249149, ENSG00000249209, ENSG00000249249, ENSG00000249330, ENSG00000249360, ENSG00000249372, ENSG00000249406, ENSG00000249494, ENSG00000249539, ENSG00000249572, ENSG00000249669, ENSG00000249673, ENSG00000249679, ENSG00000249740, ENSG00000249743, ENSG00000249773,
ENSG00000249774, ENSG00000249776, ENSG00000249790, ENSG00000249846, ENSG00000249852, ENSG00000249898, ENSG00000249986, ENSG00000249996, ENSG00000250016, ENSG00000250039, ENSG00000250053, ENSG00000250061, ENSG00000250103, ENSG00000250105, ENSG00000250174, ENSG00000250222, ENSG00000250238, ENSG00000250299, ENSG00000250309, ENSG00000250344, ENSG00000250349, ENSG00000250362, ENSG00000250391, ENSG00000250448, ENSG00000250600,
ENSG00000250622, ENSG00000250629, ENSG00000250634, ENSG00000250644, ENSG00000250666, ENSG00000250692, ENSG00000250815, ENSG00000250906, ENSG00000250938, ENSG00000251003, ENSG00000251015, ENSG00000251079, ENSG00000251131, ENSG00000251151, ENSG00000251161, ENSG00000251188, ENSG00000251204, ENSG00000251279, ENSG00000251298, ENSG00000251322, ENSG00000251396, ENSG00000251431, ENSG00000251450, ENSG00000251461, ENSG00000251535
